Long transient receptor potential channel 4 (TRPM4)
Therapeutic Target Database, clinical trial target

Gene: TRPM4
Synonyms: hTRPM4; Transient receptor potential cation channel subfamily M member 4; Melastatin-4; LTrpC4; LTrpC-4; Calcium-activated non-selective cation channel 1
Class: Transient receptor potential catioin channel
Function: Calcium-activated non selective (CAN) cation channel that mediates membrane depolarization. While it is activated by increase in intracellular Ca(2+), it is impermeable to it. Mediates transport of monovalent cations (Na(+) > K(+) > Cs(+) > Li(+)), leading to depolarize the membrane. It thereby plays a central role in cadiomyocytes, neurons from entorhinal cortex, dorsal root and vomeronasal neurons, endocrine pancreas cells, kidney epithelial cells, cochlea hair cells etc. Participates in T-cell activation by modulating Ca(2+) oscillations after T lymphocyte activation, which is required for NFAT-dependent IL2 production. Involved in myogenic constriction of cerebral arteries. Controls insulin secretion in pancreatic beta-cells. May also be involved in pacemaking or could cause irregular electrical activity under conditions of Ca(2+) overload. Affects T-helper 1 (Th1) and T-helper 2 (Th2) cell motility and cytokine production through differential regulation of calcium signaling and NFATC1 localization. Enhances cell proliferation through up-regulation of the beta-catenin signaling pathway.

Drugs by highest clinical status
Investigative: 9-phenanthrol (blocker (channel blocker)); BTP2 (activator); adenosine diphosphate (inhibitor (gating inhibitor)); decavanadate (activator); PIP2 (activator); AMP-PNP (inhibitor (gating inhibitor))
